Seizures, Focal
Homo sapiens, DisGeNET, curated associations

UMLS: C0751495
Class: Disease or Syndrome

Associated genes (104):
- CHRNA4 (cholinergic receptor nicotinic alpha 4 subunit): score 0.42; CTD; 2 papers
- DYNC1H1 (dynein cytoplasmic 1 heavy chain 1): score 0.40; GENOMICS_ENGLAND; 1 papers
- POLG (DNA polymerase gamma, catalytic subunit): score 0.40; CTD; 2 papers
- KCNQ2 (potassium voltage-gated channel subfamily Q member 2): score 0.31; CTD; 1 papers
- SLC2A1 (solute carrier family 2 member 1): score 0.31; CTD; 3 papers
- CDKL5 (cyclin dependent kinase like 5): score 0.31; CTD; 1 papers
- SLC12A5 (solute carrier family 12 member 5): score 0.31; CTD; 1 papers
- ABAT (4-aminobutyrate aminotransferase): score 0.30; CTD; 1 papers
- ACAT1 (acetyl-CoA acetyltransferase 1): score 0.30; CTD; 1 papers
- ACHE (acetylcholinesterase (Yt blood group)): score 0.30; CTD; 2 papers
- ADCYAP1 (adenylate cyclase activating polypeptide 1): score 0.30; CTD; 1 papers
- ADORA2A (adenosine A2a receptor): score 0.30; CTD; 1 papers
- ADRA1B (adrenoceptor alpha 1B): score 0.30; CTD; 1 papers
- AGT (angiotensinogen): score 0.30; CTD; 1 papers
- ALAD (aminolevulinate dehydratase): score 0.30; CTD; 1 papers
- ALPL (alkaline phosphatase, biomineralization associated): score 0.30; CTD; 2 papers
- APEX1 (apurinic/apyrimidinic endodeoxyribonuclease 1): score 0.30; CTD; 1 papers
- APOE (apolipoprotein E): score 0.30; CTD; 1 papers
- ATP7A (ATPase copper transporting alpha): score 0.30; CTD; 1 papers
- BCHE (butyrylcholinesterase): score 0.30; CTD; 3 papers
- BDNF (brain derived neurotrophic factor): score 0.30; CTD; 3 papers
- CAT (catalase): score 0.30; CTD; 3 papers
- CCK (cholecystokinin): score 0.30; CTD; 1 papers
- CHAT (choline O-acetyltransferase): score 0.30; CTD; 1 papers
- CHRM1 (cholinergic receptor muscarinic 1): score 0.30; CTD; 5 papers
- CHRNA3 (cholinergic receptor nicotinic alpha 3 subunit): score 0.30; CTD; 1 papers
- CHRNA5 (cholinergic receptor nicotinic alpha 5 subunit): score 0.30; CTD; 2 papers
- CHRNA7 (cholinergic receptor nicotinic alpha 7 subunit): score 0.30; CTD; 5 papers
- CHRNB4 (cholinergic receptor nicotinic beta 4 subunit): score 0.30; CTD; 2 papers
- CLU (clusterin): score 0.30; CTD; 1 papers
- ABCC2 (ATP binding cassette subfamily C member 2): score 0.30; CTD; 1 papers
- CNR1 (cannabinoid receptor 1): score 0.30; CTD; 1 papers
- CRH (corticotropin releasing hormone): score 0.30; CTD; 6 papers
- CYP11A1 (cytochrome P450 family 11 subfamily A member 1): score 0.30; CTD; 1 papers
- DRD1 (dopamine receptor D1): score 0.30; CTD; 2 papers
- DRD2 (dopamine receptor D2): score 0.30; CTD; 3 papers
- DRD3 (dopamine receptor D3): score 0.30; CTD; 1 papers
- FAAH (fatty acid amide hydrolase): score 0.30; CTD; 1 papers
- FGF2 (fibroblast growth factor 2): score 0.30; CTD; 1 papers
- FOXG1 (forkhead box G1): score 0.30; CTD; 1 papers
- FOS (Fos proto-oncogene, AP-1 transcription factor subunit): score 0.30; CTD; 4 papers
- GABRA5 (gamma-aminobutyric acid type A receptor subunit alpha5): score 0.30; CTD; 1 papers
- GAD2 (glutamate decarboxylase 2): score 0.30; CTD; 2 papers
- GAMT (guanidinoacetate N-methyltransferase): score 0.30; CTD; 1 papers
- GNB3 (G protein subunit beta 3): score 0.30; CTD; 1 papers
- GRIA2 (glutamate ionotropic receptor AMPA type subunit 2): score 0.30; GENOMICS_ENGLAND; 1 papers
- GRIK1 (glutamate ionotropic receptor kainate type subunit 1): score 0.30; CTD; 1 papers
- HTR1A (5-hydroxytryptamine receptor 1A): score 0.30; CTD; 3 papers
- HTR1B (5-hydroxytryptamine receptor 1B): score 0.30; CTD; 1 papers
- IDH2 (isocitrate dehydrogenase (NADP(+)) 2): score 0.30; CTD; 1 papers
- IFNB1 (interferon beta 1): score 0.30; CTD; 1 papers
- IL1B (interleukin 1 beta): score 0.30; CTD; 1 papers
- IL6 (interleukin 6): score 0.30; CTD; 1 papers
- IMPA1 (inositol monophosphatase 1): score 0.30; CTD; 1 papers
- INS (insulin): score 0.30; CTD; 2 papers
- KCNA2 (potassium voltage-gated channel subfamily A member 2): score 0.30; CTD; 1 papers
- KCNJ11 (potassium inwardly rectifying channel subfamily J member 11): score 0.30; CTD; 1 papers
- LEP (leptin): score 0.30; CTD; 1 papers
- LETM1 (leucine zipper and EF-hand containing transmembrane protein 1): score 0.30; CTD; 1 papers
- MECP2 (methyl-CpG binding protein 2): score 0.30; CTD; 1 papers
- MT3 (metallothionein 3): score 0.30; CTD; 1 papers
- NGF (nerve growth factor): score 0.30; CTD; 1 papers
- NGFR (nerve growth factor receptor): score 0.30; CTD; 1 papers
- NOS1 (nitric oxide synthase 1): score 0.30; CTD; 1 papers
- NOS2 (nitric oxide synthase 2): score 0.30; CTD; 1 papers
- NPY (neuropeptide Y): score 0.30; CTD; 3 papers
- OPRK1 (opioid receptor kappa 1): score 0.30; CTD; 2 papers
- OPRM1 (opioid receptor mu 1): score 0.30; CTD; 2 papers
- OXT (oxytocin/neurophysin I prepropeptide): score 0.30; CTD; 6 papers
- PAM (peptidylglycine alpha-amidating monooxygenase): score 0.30; CTD; 1 papers
- PDYN (prodynorphin): score 0.30; CTD; 1 papers
- POMC (proopiomelanocortin): score 0.30; CTD; 6 papers
- PRKCD (protein kinase C delta): score 0.30; CTD; 1 papers
- PTGS2 (prostaglandin-endoperoxide synthase 2): score 0.30; CTD; 1 papers
- PVALB (parvalbumin): score 0.30; CTD; 1 papers
- REST (RE1 silencing transcription factor): score 0.30; CTD; 1 papers
- SLC1A1 (solute carrier family 1 member 1): score 0.30; CTD; 1 papers
- SLC6A1 (solute carrier family 6 member 1): score 0.30; CTD; 1 papers
- SLC6A2 (solute carrier family 6 member 2): score 0.30; CTD; 1 papers
- SLC8A1 (solute carrier family 8 member A1): score 0.30; CTD; 1 papers
- SLC8A3 (solute carrier family 8 member A3): score 0.30; CTD; 1 papers
- SOD2 (superoxide dismutase 2): score 0.30; CTD; 1 papers
- SST (somatostatin): score 0.30; CTD; 3 papers
- SSTR2 (somatostatin receptor 2): score 0.30; CTD; 1 papers
- SYN2 (synapsin II): score 0.30; CTD; 1 papers
- TBCD (tubulin folding cofactor D): score 0.30; CTD; 1 papers
- TCF4 (transcription factor 4): score 0.30; CTD; 1 papers
- TRH (thyrotropin releasing hormone): score 0.30; CTD; 2 papers
- TSC1 (TSC complex subunit 1): score 0.30; CTD; 1 papers
- TSC2 (TSC complex subunit 2): score 0.30; CTD; 2 papers
- SLC30A1 (solute carrier family 30 member 1): score 0.30; CTD; 1 papers
- MPDZ (multiple PDZ domain crumbs cell polarity complex component): score 0.30; CTD; 1 papers
- NRP2 (neuropilin 2): score 0.30; CTD; 1 papers
- SIGMAR1 (sigma receptor chaperone 1): score 0.30; CTD; 1 papers
- PNKP (polynucleotide kinase 3'-phosphatase): score 0.30; CTD; 1 papers
- MLC1 (modulator of VRAC current 1): score 0.30; GENOMICS_ENGLAND; 1 papers
- GHRL (ghrelin and obestatin prepropeptide): score 0.30; CTD; 1 papers
- RBFOX1 (RNA binding fox-1 homolog 1): score 0.30; CTD; 1 papers
- CNNM2 (cyclin and CBS domain divalent metal cation transport mediator 2): score 0.30; CTD; 1 papers
- PLPPR1 (phospholipid phosphatase related 1): score 0.30; CTD; 1 papers
- SLC17A7 (solute carrier family 17 member 7): score 0.30; CTD; 1 papers
- MIB1 (MIB E3 ubiquitin protein ligase 1): score 0.30; CTD; 1 papers
- PIGM (phosphatidylinositol glycan anchor biosynthesis class M): score 0.30; CTD; 1 papers
- HCN1 (hyperpolarization activated cyclic nucleotide gated potassium channel 1): score 0.30; CTD; 1 papers
